mitochondrial proton-transporting ATP synthase complex (GO:0005753)
Homo sapiens, miEAA, GO Annotations indirect mature

microRNAs (317):
hsa-miR-632, hsa-miR-196a-5p, hsa-miR-6840-3p, hsa-miR-4457, hsa-miR-4257, hsa-miR-181b-5p, hsa-miR-548ad-5p, hsa-miR-7977, hsa-miR-7151-3p, hsa-miR-548ay-5p, hsa-miR-877-3p, hsa-miR-548c-5p, hsa-miR-519a-5p, hsa-let-7e-5p, hsa-miR-548d-5p, hsa-miR-186-5p, hsa-miR-548ak, hsa-miR-372-5p, hsa-miR-134-3p, hsa-miR-483-5p, hsa-miR-6838-5p, hsa-miR-548as-5p, hsa-miR-4468, hsa-miR-423-3p, hsa-miR-518f-5p,
hsa-miR-5693, hsa-miR-5590-3p, hsa-miR-1260b, hsa-miR-429, hsa-miR-4726-5p, hsa-miR-488-5p, hsa-miR-3181, hsa-miR-23b-3p, hsa-miR-18b-3p, hsa-miR-16-5p, hsa-miR-493-5p, hsa-miR-3198, hsa-miR-99a-5p, hsa-miR-5583-3p, hsa-miR-296-3p, hsa-miR-559, hsa-miR-548l, hsa-miR-455-3p, hsa-miR-3675-3p, hsa-miR-205-3p, hsa-miR-6511a-5p, hsa-miR-151a-5p, hsa-miR-6741-5p, hsa-miR-6768-5p, hsa-miR-195-5p,
hsa-miR-6086, hsa-miR-18a-3p, hsa-miR-548aq-5p, hsa-miR-15b-5p, hsa-miR-4524b-5p, hsa-miR-423-5p, hsa-let-7f-5p, hsa-miR-5091, hsa-miR-1303, hsa-miR-4684-5p, hsa-miR-424-5p, hsa-miR-7847-3p, hsa-miR-15a-5p, hsa-miR-181d-5p, hsa-miR-4531, hsa-miR-548ar-5p, hsa-miR-383-3p, hsa-miR-324-5p, hsa-miR-6874-3p, hsa-miR-6858-3p, hsa-miR-6499-3p, hsa-miR-381-3p, hsa-miR-548j-5p, hsa-let-7c-5p, hsa-miR-4536-5p,
hsa-miR-548ae-5p, hsa-miR-27a-3p, hsa-miR-744-3p, hsa-miR-4755-3p, hsa-miR-3146, hsa-let-7g-3p, hsa-miR-20a-5p, hsa-miR-1301-3p, hsa-miR-194-3p, hsa-miR-374b-3p, hsa-miR-425-5p, hsa-miR-31-5p, hsa-miR-215-5p, hsa-miR-1972, hsa-miR-4639-3p, hsa-miR-548c-3p, hsa-miR-4649-3p, hsa-miR-128-3p, hsa-miR-4294, hsa-miR-624-3p, hsa-miR-4803, hsa-miR-4692, hsa-miR-371a-5p, hsa-miR-142-5p, hsa-miR-3192-3p,
hsa-miR-1537-5p, hsa-miR-193b-3p, hsa-miR-892c-3p, hsa-miR-1-3p, hsa-miR-30b-5p, hsa-miR-1287-5p, hsa-miR-1292-3p, hsa-miR-3926, hsa-miR-548b-5p, hsa-miR-936, hsa-miR-4701-3p, hsa-miR-3714, hsa-miR-629-5p, hsa-miR-1908-5p, hsa-miR-4452, hsa-miR-1233-5p, hsa-miR-3157-3p, hsa-miR-1288-5p, hsa-miR-374a-5p, hsa-miR-101-3p, hsa-let-7a-2-3p, hsa-miR-548o-5p, hsa-miR-196b-5p, hsa-miR-149-5p, hsa-miR-615-3p,
hsa-miR-340-3p, hsa-miR-1910-3p, hsa-miR-5582-5p, hsa-miR-10a-5p, hsa-miR-3664-5p, hsa-miR-30e-5p, hsa-miR-520c-5p, hsa-miR-6501-5p, hsa-miR-545-3p, hsa-miR-6715b-5p, hsa-miR-3202, hsa-miR-548w, hsa-miR-1267, hsa-miR-4672, hsa-miR-4640-5p, hsa-miR-490-3p, hsa-miR-1289, hsa-miR-652-3p, hsa-miR-497-5p, hsa-miR-367-5p, hsa-miR-138-2-3p, hsa-miR-4648, hsa-miR-548av-5p, hsa-miR-548p, hsa-miR-3123,
hsa-miR-548k, hsa-miR-23a-3p, hsa-miR-4673, hsa-miR-182-5p, hsa-miR-3605-5p, hsa-let-7c-3p, hsa-miR-526a-5p, hsa-let-7a-5p, hsa-miR-26b-5p, hsa-miR-503-5p, hsa-miR-125b-2-3p, hsa-miR-200b-3p, hsa-miR-3190-5p, hsa-miR-339-3p, hsa-miR-6815-5p, hsa-miR-216a-3p, hsa-miR-197-3p, hsa-miR-1290, hsa-miR-25-5p, hsa-miR-4537, hsa-miR-548a-5p, hsa-let-7b-5p, hsa-miR-653-5p, hsa-miR-4301, hsa-miR-6895-5p,
hsa-miR-6778-5p, hsa-miR-193b-5p, hsa-miR-4654, hsa-miR-548i, hsa-miR-3157-5p, hsa-miR-4517, hsa-miR-4676-3p, hsa-miR-411-5p, hsa-miR-3655, hsa-miR-4762-3p, hsa-miR-5189-3p, hsa-miR-99b-3p, hsa-miR-125a-5p, hsa-miR-4777-5p, hsa-miR-7850-5p, hsa-miR-484, hsa-miR-518e-5p, hsa-miR-6771-3p, hsa-miR-5701, hsa-miR-1231, hsa-miR-6781-5p, hsa-miR-3613-3p, hsa-miR-569, hsa-miR-513b-5p, hsa-miR-877-5p,
hsa-miR-373-5p, hsa-miR-1228-3p, hsa-miR-6882-5p, hsa-miR-548bb-5p, hsa-miR-6877-5p, hsa-miR-185-5p, hsa-miR-377-5p, hsa-miR-320a-3p, hsa-miR-93-5p, hsa-miR-92a-3p, hsa-miR-1229-3p, hsa-miR-876-5p, hsa-miR-100-5p, hsa-miR-302f, hsa-miR-6880-5p, hsa-miR-6508-3p, hsa-miR-4717-3p, hsa-miR-148b-5p, hsa-miR-331-3p, hsa-miR-3116, hsa-miR-300, hsa-miR-6807-5p, hsa-miR-4534, hsa-miR-1270, hsa-miR-629-3p,
hsa-miR-3167, hsa-miR-6870-3p, hsa-miR-548ab, hsa-miR-6865-5p, hsa-miR-4524a-5p, hsa-miR-92b-3p, hsa-miR-548h-5p, hsa-miR-4671-5p, hsa-miR-6516-5p, hsa-miR-1468-3p, hsa-miR-206, hsa-miR-3681-3p, hsa-miR-218-5p, hsa-miR-3679-5p, hsa-miR-320b, hsa-miR-371b-5p, hsa-miR-27b-3p, hsa-miR-1827, hsa-miR-183-3p, hsa-miR-6736-5p, hsa-miR-522-5p, hsa-miR-148a-5p, hsa-miR-219b-3p, hsa-miR-3974, hsa-miR-4438,
hsa-miR-548au-5p, hsa-miR-324-3p, hsa-miR-7160-5p, hsa-miR-125b-5p, hsa-miR-3135b, hsa-miR-6794-3p, hsa-miR-8082, hsa-miR-548am-5p, hsa-miR-620, hsa-miR-889-3p, hsa-miR-519b-5p, hsa-miR-616-5p, hsa-miR-6853-5p, hsa-miR-4524b-3p, hsa-miR-32-3p, hsa-miR-6134, hsa-miR-409-3p, hsa-miR-24-3p, hsa-miR-6514-5p, hsa-miR-2053, hsa-miR-3117-5p, hsa-miR-658, hsa-miR-4514, hsa-miR-744-5p, hsa-miR-6753-3p,
hsa-miR-8054, hsa-miR-646, hsa-miR-523-5p, hsa-miR-216a-5p, hsa-miR-452-5p, hsa-miR-4446-5p, hsa-miR-4533, hsa-miR-4769-5p, hsa-miR-1262, hsa-miR-1185-5p, hsa-miR-4691-3p, hsa-miR-383-5p, hsa-miR-548s, hsa-miR-139-3p, hsa-miR-4288, hsa-miR-26a-5p, hsa-miR-548y, hsa-miR-4645-5p, hsa-miR-200c-3p, hsa-miR-4999-3p, hsa-miR-4423-5p, hsa-miR-17-5p, hsa-miR-6851-5p, hsa-miR-192-5p, hsa-miR-7107-3p,
hsa-miR-3689d, hsa-miR-613, hsa-miR-33a-3p, hsa-miR-103a-3p, hsa-miR-548ap-5p, hsa-miR-4269, hsa-miR-519c-5p, hsa-miR-619-3p, hsa-miR-378a-3p, hsa-miR-4309, hsa-miR-7162-3p, hsa-miR-6832-5p, hsa-miR-4683, hsa-miR-6827-3p, hsa-miR-4318, hsa-miR-518d-5p, hsa-miR-181c-3p
